Gene set: PMC3206070__F2
Species: Homo sapiens
Database: Harmonizome dataset PFOCR Pathway Figure Associations 2023
Description: Temporal Order of Genetic and Pathway Alterations in Tumorigenesis (Pathway Figure Optical Character Recognition, )
Study: PMC3206070
Link: https://pfocr.wikipathways.org/figures/PMC3206070__F2.html
Set type: pathway

Genes (15):
APC CDKN2A EGFR EPHA3 EVC2 IDH1 KRAS PIK3CA PTEN PXDN RB1 SMAD4 TCF7L2 TGFBR2 TP53
